Gene list: PMC9710780-pone.0278155.s001.xlsx-Up-reg DEG-L45
Species: Homo sapiens
Database: Enrichr library Rummagene signatures
Study: PMC9710780
Set type: gene sets mined from supplementary tables of open-access papers
Resource: https://rummagene.com/

Labelled up (238):
GALNT16, INO80D, ATP2B4, TIAM1, RIPOR2, RIMS2, GRIN3A, ANKRD6, MYT1L, FAM13A, GRM7, GRIA1, GABRB1, CNTNAP3C, NEBL, CSPP1, H2AZ2, KIF13A, DCUN1D4, ZNF451, GRIP1, LRBA, RIT2, ADGRL3, ATRNL1,
TOP1, ARHGEF12, BBS9, DGKG, PRNP, GHR, MAP7, WHRN, MAPRE2, RPS6KA2, SCAPER, RAB27B, CDK18, SLIT2, MBNL1, BCAP29, GLRA3, LUZP2, DYNC2H1, MYO16, FER, GPC5, EXOC6B, MYCBP2, PPP3CA,
CDHR3, DAPK1, DGKB, NISCH, CXXC4, TSHZ1, PLEKHA1, RUNX1T1, TMEM132C, ANKH, HSPB1, TCF4, SDK1, SOS1, FGF14, RAB3GAP1, COG5, CENPC, PPP4R2, DNM3, DST, UHRF2, CNR1, SMARCA2, PTBP2,
OSBPL1A, CDH20, OPA1, BTBD9, SNX31, MAP4K3, ARHGEF28, CNTN1, MED12L, B3GALT5, SPATS2L, PBX1, CDH8, GRM1, ABCD4, PEAK1, TNFSF13B, PRKAR2B, HIBCH, NCOA1, STXBP5, SCN3A, CSMD2, FXR1, ADGRV1,
GULP1, NOL4, KCTD16, IQCJ-SCHIP1, QKI, DOCK4, AMPH, CNTNAP2, RALYL, HYCC2, OPRM1, TMEM232, DLG2, LY6H, RGS6, MAPK3, SYN3, SHPRH, HP1BP3, PSIP1, LMO3, SMAP1, LRRC7, TRHDE, RSPO3,
PTPN13, FRY, CHPT1, MLLT3, TMEM108, SHOC2, PRKG1, AK5, APP, SLC23A2, PPP4R4, RHOBTB3, WIPF3, ROBO2, INPP4B, NRXN1, LSAMP, BLTP1, ARL15, MACROD1, ROBO1, CACNB2, FGF12, TIAM2, DOCK9,
HSPH1, SCN9A, PTPRD, DRC11, RFX3, MAP4K5, PAM, SMARCA1, GUCY1A2, RALGPS2, CLVS2, MSRA, AHSA1, CNTNAP3B, CSMD3, MAP2K4, CEP126, LRRTM4, GRIA4, P4HA1, XRN1, RORA, LINGO2, PLCH1, KCNH7,
NECAB1, UBR5, NCAM2, RAPGEF2, PCDH15, DNAJB2, PRKCA, SOX5, NEGR1, ADAMTS19, USP24, FGF17, CNTNAP3, DPYD, TJP1, SH3GL2, FAM135B, TRPC4, ARHGAP32, DNAJB1, ZNF638, EEF1A2, TENM1, GPM6A, AFF2,
MPDZ, MCTP1, RASA1, LCORL, IL1RAPL1, CDH18, PEA15, CHL1, SEMA3A, MACROD2, PRUNE2, NAA16, TRERF1, USP47, TRIM69, EFR3A, PDS5B, PDE4DIP, VSTM2A, CNKSR2, RPS6KC1, GRID2, GAB1, CLU, LRMDA,
NPY1R, BNIP3L, ZNF706, LRRC4C, BAIAP2, CADPS, EPHA6, DAB1, PLEKHA5, TMTC1, ADAM22, PTPRK, SPTAN1
